dcp2
Homo sapiens, Harmonizome dataset GeneRIF Biological Term Annotations

decapping mRNA 2. The protein encoded by this gene is a key component of an mRNA-decapping complex required for degradation of mRNAs, both in normal mRNA turnover, and in nonsense-mediated mRNA decay (NMD). It removes the 7-methyl guanine cap structure from mRNA, prior to its degradation from the 5' end. Alternatively spliced transcript variants encoding different isoforms have been noted for this gene.[provided by RefSeq, Jun 2011] (NCBI Entrez Gene Database, 167227)

Set type: biological term
Association: gene-biological term associations from literature-supported statements describing functions of genes
Measurement: association by literature curation

Genes (11):
BIRC3, PATL1, DCP1A, DCP2, PNRC2, RBM8A, EDC4, NUDT16, ZFP36, EDC3, UPF1
